Leukemia_Andreeff08_21genes
Homo sapiens, GeneSigDB

Supplementary Table 4  Genes differently expressed in AMLs with NPM mutations 

Tissue: Leukemia
Study organism: Human
Platform: RT-PCR
Source paper: PMID 18668134, SuppTable41

Genes (21):
HOXA1, HOXA10, HOXA11, HOXA13, HOXA2, HOXA3, HOXA4, HOXA5, HOXA7, HOXA9, HOXB2, HOXB3, HOXB4, HOXB5, HOXB6, HOXB8, HOXB9, HOXD13, HOXD3, MEIS1, PBX3
